Compound: PD243228
Species: Homo sapiens
Database: Probes & Drugs

Targets (5):
- CHRM3 (cholinergic receptor muscarinic 3): biochemical pActivity 7.27
- CHRM1 (cholinergic receptor muscarinic 1): biochemical pActivity 4.98
- CHRM5 (cholinergic receptor muscarinic 5): biochemical pActivity 7.27
- CHRM2 (cholinergic receptor muscarinic 2): biochemical pActivity 6.03
- CHRM4 (cholinergic receptor muscarinic 4): biochemical pActivity 7.27
